Organism: Homo sapiens
Source: ChEA3 tissue library, cervix
Content: genes co-expressed with the factor in samples of this tissue

Co-expressed genes (300):
ZNF823 CTD-2561J22.2 ANKRD20A4P ENO1P1 ZNF887P CRYBG3 PAIP2B AC009487.6 HSP90AB3P FGF9 HNRNPKP4 ZNF443 RPL17P20 SNRPGP15 AC022182.2 PHACTR2 NANP NCK1 JRKL PDCL2 UBE2D3P2 HMGB1P37 ZNF354A CBX1P1 TYR
EEF1A1P31 AC073465.3 USP26 CCT8P1 NRIP1 NBPF17P RP11-81H14.3 ATG5 RP11-277B15.1 RP11-14K2.1 RP3-369A17.6 LAMTOR3P2 ENPP4 ACRV1 RP11-58K22.2 RPS27P14 MYL6P3 KRT8P44 RP11-190G13.4 UHMK1 SYT6 DNAJC19P9 RP11-763B22.11 FABP5P1 RP13-235E23.1
RPL10P14 RPL17P49 C8orf89 RP11-445N18.3 RPL23AP93 TRGV6 RPS15AP3 FASTKD2 UBBP3 RPL5P25 LRRC74A NDUFA5P2 AC138645.1 LRRC40 GS1-309P15.4 MYL12BP2 NIPA2P4 AC004938.5 FCER2 C19orf84 PPIAP16 RPL31P12 C1orf210 APOOP5 HSPA8P18
RP11-170M17.2 IGLC7 SPAST MOGAT1 RP11-51O6.1 DLL1 GABPA TOPORS USP12 YBX1P10 SNX31 NPM1P48 PEX3 RP1-99E18.2 FAR1 RPSAP9 FEM1B RP11-18B3.2 RPL7P52 ARL6 LRRC1 VRK2 RPL34P23 INSIG2 CENPQ
PPIAP32 LTN1 SSX2IP CTD-2186M15.1 PTPRCAP SEC24B ZNF565 DCUN1D1 PPP1R36 FPGT SERTAD4 RPS15AP16 RASAL2 RPL7P18 AC009414.1 RPE PPP4R2 ZUP1 LPGAT1 LRRC58 ARL6IP1P1 POC5 AC113404.1 SS18 OR4F13P
TBL1XR1 RPS3AP29 ZNF682 ERCC8 ZNF148 SGO2 ARL5A RP11-761N21.2 RLF AC079922.2 GKN2 RLIG1 WDR89 MIB1 RIOX2 CARNMT1 SOCS4 CFAP97 DEPDC1 DARS1 TRMT13 BTBD10 RPS27P23 ZNF146 TNRC18P1
CCSAP CTAGE15 ASAP2 RDH14 ZNF260 ATP13A3 MAP4K3 EPB41L4B BBS12 CTD-2184D3.1 NPM1P50 RP11-456P18.2 UBA6 CIP2A CUL5 ZNF644 KATNAL1 CRYBA1 CACUL1 VN1R83P ZBTB41 RPL5P24 ZNF736 PRPF40A EEF1A1P24
TMX2P1 FAM199X KRAS RP3-477M7.5 MTRES1 ZNF177 RPL17P50 MASTL RP11-134F2.8 RPL23AP3 RNF6 YWHAZP3 UCHL5 RP11-500M8.6 FBXO28 EXOC5 ZNF670 GNB4 KIF5B ALKBH8 WDSUB1 RPL21P104 UBASH3B PRELID3B FOXN2
ASXL2 ZNF654 SIKE1 NAE1 CD2AP AKIRIN1 ZNF449 MTND4P15 RASA2 ZNF721 AC006461.2 AC011933.2 RHEBP2 ANKDD1B RAD54B TBC1D23 ATL2 GSK3B EFCAB7 TAF1B STRN TTC9 USP1 ZNF391 NUDT12
SCGB2B2 LYSMD3 MGAT4EP GTF2H2C_2 IMPACT ARPP19 KYAT3 CRKL AC003080.4 SPRED1 LRATD2 FAM135A RP1-292B18.1 TRAPPC13 ZFP91 RTTN FKTN XCR1 RAB18 YES1 SUCO EPS15 ZNF700 ZZZ3 VEZT
RPL7P20 OTUD6B TIPRL RBBP8 CFHR3 PIK3CA PTAR1 PLG GNPDA2 BBX SMAD5 ELL3 LL22NC03-80A10.6 PLK4 MZT1 TIGAR PPWD1 NUP50 RP11-407P2.1 CAMSAP2 DEK PKN2 REST PPP1CB MAP1LC3C
CTD-2158P22.1 PIGN GLMN KLHL5 SMIM13 XPO4 RBM27 MFSD8 FZD6 SCYL2 HNF4G AP3S1 SAR1A B3GLCT RPL12P15 CLDN12 C18orf54 PEX13 COG3 RRAS2 ZNF616 CISD2 CEP70 LGALSL PI4K2B

Transcription factor: ZNF799 (zinc finger protein 799)
